Relations of Homo sapiens AQP8 in curated interaction databases, through Pathway Commons

AQP8 interacts with BAG6 (IntAct) [PMID 32814053]; CYBC1 (IntAct/BioGRID) [PMID 32296183]; DNAJB6 (IntAct) [PMID 32814053]; HSPB1 (IntAct) [PMID 32814053]; KIF1B (IntAct) [PMID 32814053]; KIF20A (BioGRID) [PMID 31586073]; KLF11 (IntAct) [PMID 32814053]; PLP2 (IntAct/BioGRID) [PMID 32296183]; PLPP6 (IntAct/BioGRID) [PMID 32296183]; PRPS1 (IntAct) [PMID 32814053]; RNF11 (IntAct) [PMID 32814053]; SERP1 (IntAct/BioGRID) [PMID 32296183]; STX12 (IntAct/BioGRID) [PMID 32296183]; TMEM120B (IntAct/BioGRID) [PMID 32296183]; WFS1 (IntAct) [PMID 32814053].